# cellular response to zinc ion

Organism: Xenopus tropicalis
Source: Gene Ontology annotations
Aspect: biological process
Evidence codes: ISS sequence or structural similarity

Any process that results in a change in state or activity of a cell (in terms of movement, secretion, enzyme production, gene expression, etc.) as a result of a zinc ion stimulus.

Genes annotated directly (1):
- hvcn1 (hydrogen voltage gated channel 1): acts upstream of or within, ISS

Identifier: GO:0071294
Synonyms: cellular response to zinc
Parent terms: is a response to zinc ion; is a cellular response to metal ion
